T-helper cell differentiation
Bos taurus, Gene Ontology annotations

The process in which a relatively unspecialized thymocyte acquires specialized features of a T-helper cell.

Identifier: GO:0042093
Synonyms: helper T cell differentiation
Parent terms: is a CD4-positive, alpha-beta T cell differentiation
Child terms with annotated genes: T-helper cell lineage commitment (7); T-helper 1 cell differentiation (6); T-helper 2 cell differentiation (3); T follicular helper cell differentiation (5); T-helper 17 cell differentiation (6)
Aspect: biological process
Evidence codes: IEA electronic annotation; ISS sequence or structural similarity

Genes annotated directly (3):
- IL12A (interleukin 12A): involved in, ISS PMID:1673147
- IL12B (interleukin 12B): involved in, IEA; ISS PMID:1673147
- PDP2 (pyruvate dehydrogenase phosphatase catalytic subunit 2): involved in, IEA

Further genes annotated to more specific terms (18):
ASCL2, BATF, GPR183, ICOS, IL10, IL21, IL6, IRF4, KMT2A, LY9, MTOR, MYB, NFKBIZ, SEMA4A, STAT3, TBK1, TBX21, TMEM98
